Organism: Gallus gallus
Source: Gene Ontology annotations
Aspect: biological process
Evidence codes: IBA biological aspect of ancestor; IEA electronic annotation; ISS sequence or structural similarity

Genes annotated directly (3):
- RAD50 (RAD50 double strand break repair protein): involved in, IBA
- SMC5 (structural maintenance of chromosomes 5): involved in, ISS
- XRCC3 (X-ray repair cross complementing 3): involved in, IBA; IEA

Genes annotated directly: involved in, IEA (4):
NSMCE2, RAD51, RAD51D, SMC6

Further genes annotated to more specific terms (1):
- ERCC4 (ERCC excision repair 4, endonuclease catalytic subunit)

GO term: telomere maintenance via recombination
Any recombinational process that contributes to the maintenance of proper telomeric length.
Identifier: GO:0000722
Parent terms: is a telomere maintenance; is a mitotic recombination
Child terms with annotated genes: telomeric DNA-containing double minutes formation (1)
